GO term: DNA ligase (NAD+) activity
Species: Pseudomonas aeruginosa PAO1
Database: Gene Ontology annotations
Description: Catalysis of the reaction: NAD+ + deoxyribonucleotide(n) + deoxyribonucleotide(m) = AMP + nicotinamide nucleotide + deoxyribonucleotide(n+m).
Identifier: GO:0003911
Parent terms: is a DNA ligase activity
Aspect: molecular function
Evidence codes: IBA biological aspect of ancestor; IEA electronic annotation

Genes annotated directly (1):
- ligA: enables, IEA; IBA
